# Corticotropes, Brain

Organism: Homo sapiens
Source: singleCellBase
Tissue: Brain

Markers, PMID 31784728 (11):
- TLGF
- DIAPH3 (diaphanous related formin 3)
- TLE4 (TLE family member 4, transcriptional corepressor)
- ZFPM2 (zinc finger protein, FOG family member 2)
- OTX1 (orthodenticle homeobox 1)
- BHLH85
- CCN2 (cellular communication network factor 2)
- CUX1 (cut like homeobox 1)
- BCL11B (BCL11 transcription factor B)
- PDLIM1 (PDZ and LIM domain 1)
- NR2F1 (nuclear receptor subfamily 2 group F member 1)

Papers: Neuronal impact of patient-specific aberrant NRXN1alpha splicing
